# translation elongation factor activity

Organism: Canis lupus familiaris
Source: Gene Ontology annotations
Aspect: molecular function
Evidence codes: IBA biological aspect of ancestor; IEA electronic annotation; ISS sequence or structural similarity

Functions in chain elongation during polypeptide synthesis at the ribosome.

Genes annotated directly (3):
- GTPBP1 (GTP binding protein 1): enables, IBA; IEA
- TUFM (Tu translation elongation factor, mitochondrial): enables, IEA; ISS
- EEF2 (eukaryotic translation elongation factor 2): enables, IBA; IEA

Genes annotated directly: enables, IEA; IBA (15):
- A0A8I3MJN9
- A0A8I3PIT2
- A0A8I3N2W0
- A0A8I3S0N5
- LOC487375 (elongation factor 1-alpha 1-like)
- EEF1A1 (eukaryotic translation elongation factor 1 alpha 1)
- A0A8I3PVA5
- LOC102153873 (putative elongation factor 1-alpha-like 3)
- A0A8I3RW40
- A0A8I3MSJ0
- A0A8I3MDL1
- TSFM (Ts translation elongation factor, mitochondrial)
- GFM1 (G elongation factor mitochondrial 1)
- A0A8I3RT44
- A0A8I3NW77

Genes annotated directly: enables, IBA (5):
- A0A8I3MIA6
- A0A8I3MSW0
- A0A8I3P645
- A0A8I3RWV2
- A0A8I3S0I8

Genes annotated directly: enables, IEA (10):
- EEF1B2 (eukaryotic translation elongation factor 1 beta 2)
- EEF1D (eukaryotic translation elongation factor 1 delta)
- A0A8I3PZX9
- EEF1A2 (eukaryotic translation elongation factor 1 alpha 2)
- A0A8I3RTB2
- EEFSEC (eukaryotic elongation factor, selenocysteine-tRNA specific)
- A0A8I3NUL9
- EIF5A2 (eukaryotic translation initiation factor 5A2)
- GTPBP2 (GTP binding protein 2)
- EIF5A (eukaryotic translation initiation factor 5A)

Identifier: GO:0003746
Parent terms: is a translation factor activity
